# NCMAP

Organism: Homo sapiens
Source: miEAA, miRTarBase mature

microRNAs (42):
- hsa-miR-124-3p
- hsa-miR-1273h-5p
- hsa-miR-149-3p
- hsa-miR-194-3p
- hsa-miR-214-5p
- hsa-miR-219a-5p
- hsa-miR-298
- hsa-miR-30a-3p
- hsa-miR-30b-3p
- hsa-miR-30c-1-3p
- hsa-miR-30c-2-3p
- hsa-miR-30d-3p
- hsa-miR-30e-3p
- hsa-miR-330-3p
- hsa-miR-3677-5p
- hsa-miR-3689a-3p
- hsa-miR-3689b-3p
- hsa-miR-3689c
- hsa-miR-3714
- hsa-miR-383-3p
- hsa-miR-3910
- hsa-miR-3926
- hsa-miR-4276
- hsa-miR-4445-5p
- hsa-miR-4728-5p
- hsa-miR-4782-3p
- hsa-miR-506-3p
- hsa-miR-508-3p
- hsa-miR-548s
- hsa-miR-5581-3p
- hsa-miR-5693
- hsa-miR-6514-3p
- hsa-miR-6766-3p
- hsa-miR-6779-5p
- hsa-miR-6780a-5p
- hsa-miR-6785-5p
- hsa-miR-6788-5p
- hsa-miR-6799-5p
- hsa-miR-6811-3p
- hsa-miR-6883-5p
- hsa-miR-7106-5p
- hsa-miR-7977
